Organism: Homo sapiens
Source: Enrichr library Jensen TISSUES (part 1 of 2)
Set type: genes or proteins expressed in a tissue or cell type
Resource: http://tissues.jensenlab.org/

Genes (4972):
61E3, A1CF, A2M, AACS, AADAT, AAMDC, AAMP, AARS1, AARS2, AASDHPPT, AATF, ABAT, ABCA13, ABCA5, ABCA8, ABCB9, ABCC1, ABCC2, ABCD3, ABCE1, ABCF1, ABHD1, ABHD11, ABHD14B, ABHD17A,
ABHD18, ABHD3, ABI1, ABI3BP, ABITRAM, ABLIM1, ABRACL, ABTB1, AC115618, ACAA1, ACAA2, ACACA, ACACB, ACADS, ACADSB, ACADVL, ACAP1, ACAT1, ACAT2, ACBD3, ACIN1, ACLY, ACO1, ACOT13, ACOT8,
ACP1, ACSL1, ACSL5, ACTA2, ACTL8, ACTN1, ACTR10, ACTR1A, ACTR1B, ACTR2, ACTR3, ACVR1, ACVR1B, ACVR2A, ACY1, ACYP2, ADAM10, ADAM12, ADAM32, ADAM9, ADAMTS1, ADAMTS15, ADAMTS18, ADAMTS19, ADAMTS3,
ADAMTSL3, ADAMTSL4, ADAR, ADCK2, ADCY3, ADCY5, ADCYAP1, ADD1, ADD3, ADGRF5, ADGRG1, ADH1A, ADH4, ADH5, ADI1, ADIPOR1, ADIPOR2, ADIRF, ADM, ADNP, ADPGK, ADRA2C, ADRM1, ADSL, AEBP1,
AEBP2, AFF1, AFF4, AFG2A, AFTPH, AGAP3, AGO2, AGPAT1, AGPAT2, AGPAT3, AGPAT5, AGR2, AGR3, AGT, AGXT2, AHCTF1, AHCY, AHCYL1, AHI1, AHNAK, AHR, AHSA1, AHSA2P, AIDA, AIG1,
AIMP1, AIP, AK2, AK5, AK7, AKAP11, AKAP12, AKAP13, AKAP17A, AKAP7, AKAP8, AKAP8L, AKIP1, AKIRIN1, AKIRIN2, AKR1A1, AKR1B1, AKR1C3, AKR1E2, AKR7A2, AKT1, AKT3, AKTIP, ALAS1, ALB,
ALCAM, ALDH18A1, ALDH1A1, ALDH2, ALDH3A2, ALDH6A1, ALDH7A1, ALDH9A1, ALDOB, ALDOC, ALG5, ALK, ALKBH4, ALKBH5, ALS2CL, AMD1, AMMECR1, AMN, AMOTL2, AMPD2, AMPD3, AMT, AMY1A, AMY2A, AMY2B,
AMZ2, ANAPC1, ANAPC11, ANAPC13, ANAPC15, ANAPC5, ANAPC7, ANGEL1, ANGPTL4, ANKAR, ANKHD1, ANKRD10, ANKRD11, ANKRD13C, ANKRD16, ANKRD17, ANKRD2, ANKRD20A1, ANKRD24, ANKRD30B, ANKRD31, ANKRD35, ANKRD40, ANKRD42, ANKS1A,
ANO8, ANP32A, ANP32B, ANP32E, ANPEP, ANXA1, ANXA10, ANXA11, ANXA3, ANXA4, ANXA5, ANXA6, ANXA7, AOC3, AOPEP, AOX1, AP1B1, AP1S3, AP2A1, AP2B1, AP2M1, AP2S1, AP3B1, AP3D1, AP3S1,
APBB1, APBB2, APC2, APCS, APEH, APEX1, API5, APLP1, APLP2, APMAP, APOC2, APOD, APOH, APOL1, APOL2, APOL3, APOO, APP, APRT, AQP1, AQP3, AQP8, ARCN1, ARF1, ARF3,
ARF4, ARF5, ARFGAP1, ARFGAP3, ARFGEF1, ARFGEF2, ARFGEF3, ARFIP2, ARFRP1, ARGLU1, ARHGAP1, ARHGAP10, ARHGAP17, ARHGAP18, ARHGAP21, ARHGAP22, ARHGAP33, ARHGAP35, ARHGAP4, ARHGAP42, ARHGAP45, ARHGDIB, ARHGEF1, ARHGEF10L, ARHGEF12,
ARHGEF17, ARHGEF18, ARHGEF2, ARHGEF25, ARHGEF3, ARHGEF4, ARHGEF6, ARID1A, ARID5A, ARID5B, ARK2C, ARK2N, ARL1, ARL13A, ARL2BP, ARL3, ARL4D, ARL5A, ARL6IP1, ARL6IP4, ARL6IP5, ARL8B, ARMC5, ARMCX1, ARMCX3,
ARMCX6, ARPC1A, ARPC2, ARPC3, ARPC4, ARPC5, ARPIN, ARPP19, ARRDC1, ARRDC1-AS1, ARSG, ARSK, ARTN, ARV1, ARVCF, AS3MT, ASAH1, ASAP1, ASAP2, ASAP3, ASB8, ASH2L, ASIC4, ASL, ASMTL,
ASNS, ASNSD1, ASPH, ASPHD1, ASS1, ASXL2, ATAT1, ATF3, ATF4, ATG12, ATG13, ATG2A, ATG3, ATG4C, ATG4D, ATG9A, ATIC, ATMIN, ATOH8, ATOSA, ATOSB, ATOX1, ATP11B, ATP13A1, ATP13A3,
ATP13A4, ATP1A1-AS1, ATP1B3, ATP2A2, ATP2A3, ATP2B4, ATP5F1A, ATP5F1B, ATP5F1C, ATP5F1D, ATP5F1E, ATP5IF1, ATP5MC2, ATP5MC3, ATP5MF, ATP5MG, ATP5MJ, ATP5MK, ATP5PB, ATP5PD, ATP5PF, ATP5PO, ATP6AP1, ATP6AP2, ATP6V0A1,
ATP6V0B, ATP6V0C, ATP6V0D1, ATP6V0E1, ATP6V0E2, ATP6V1A, ATP6V1B2, ATP6V1C1, ATP6V1D, ATP6V1F, ATP6V1G1, ATP6V1H, ATP8A2, ATP8B4, ATP9A, ATPAF1, ATRAID, ATRN, ATRNL1, ATXN10, ATXN2L, ATXN7, AUP1, AVPI1, AWAT1,
AZGP1, AZI2, AZIN1, B1H0U8, B2M, B3GAT2, B3GLCT, B3GNT1, B3GNT4, B4GALT1, B4GALT4, B4GALT5, BABAM1, BACE1, BAG1, BAG3, BAG5, BAG6, BAHD1, BAIAP2, BANF1, BAP1, BASP1, BAZ1B, BAZ2A,
BAZ2B, BBC3, BBLN, BBS1, BBS2, BBX, BCAP31, BCAS2, BCAS3, BCAT2, BCKDHA, BCL11A, BCL2L1, BCL2L13, BCL6, BCL7B, BCL7C, BCLAF1, BCOR, BCR, BDH2, BECN1, BEND5, BEX1, BEX3,
BEX4, BFAR, BHLHE40, BHLHE41, BICRA, BIN1, BIRC2, BIRC3, BIRC6, BIVM, BLCAP, BLOC1S1, BLOC1S6, BLTP3B, BLVRB, BMAL1, BMERB1, BMI1, BMP1, BMP6, BNC2, BNIP2, BNIP3, BNIP3L, BOK,
BORCS6, BPHL, BRD2, BRD3, BRD4, BRD7, BRD8, BRD9, BRI3, BRMS1L, BROX, BRPF1, BRWD3, BSDC1, BSG, BSPRY, BTAF1, BTBD1, BTBD10, BTBD3, BTBD6, BTF3L4, BTG1, BTG2, BTG3,
BTN2A2, BTN3A1, BTN3A2, BTN3A3, BTNL3, BUB3, BUD23, BUD31, BZW1, BZW2, C11ORF48, C11orf58, C11orf68, C12orf57, C12orf76, C14orf119, C14orf132, C14orf39, C15orf61, C16orf78, C19orf53, C1D, C1GALT1C1, C1orf115, C1orf122,
C1orf198, C1orf35, C1orf52, C1orf56, C1orf87, C1QA, C1QB, C1QBP, C1QL1, C1QTNF6, C1R, C1RL, C1S, C2CD2L, C2orf69, C3, C3orf18, C4BPA, C5, C5orf15, C5orf24, C6, C6orf62, C7, C8orf33,
C9orf85, CA12, CA14, CAB39, CABIN1, CACNA2D2, CACYBP, CADM1, CAGE1, CALCOCO1, CALCOCO2, CALD1, CALM1, CALM2, CALM3, CALR, CALU, CAMK2G, CAMK2N1, CAMK2N2, CAMLG, CAMTA1, CAND1, CANT1, CANX,
CAP1, CAPN1, CAPN12, CAPN2, CAPN7, CAPNS1, CAPRIN1, CAPRIN2, CAPS2, CAPZA1, CAPZA2, CAPZB, CARHSP1, CARM1, CARMIL2, CARMIL3, CARS1, CARS2, CASC3, CASD1, CASK, CASP4, CASP8, CASP9, CAST,
CASZ1, CAT, CATSPERZ, CAV2, CAVIN1, CAVIN3, CBFB, CBR1, CBS, CBX1, CBX2, CBX3, CBX5, CBX6, CBX7, CCAR1, CCDC110, CCDC117, CCDC120, CCDC125, CCDC148, CCDC157, CCDC18, CCDC186, CCDC198,
CCDC25, CCDC28A, CCDC47, CCDC59, CCDC62, CCDC71, CCDC73, CCDC8, CCDC83, CCDC85A, CCDC85B, CCDC9, CCDC90B, CCDC92, CCER1, CCL14, CCL15-CCL14, CCL2, CCL20, CCL5, CCN1, CCN2, CCNC, CCND2, CCND3,
CCNDBP1, CCNG1, CCNH, CCNI, CCNL1, CCNP, CCNY, CCPG1, CCS, CCT2, CCT3, CCT4, CCT5, CCT6A, CCT7, CCT8, CD109, CD14, CD151, CD164, CD2, CD200, CD2AP, CD2BP2, CD320,
CD36, CD44, CD46, CD47, CD53, CD55, CD59, CD6, CD63, CD68, CD74, CD81, CD83, CD9, CD93, CD99, CD99L2, CDAN1, CDC123, CDC14B, CDC16, CDC20, CDC40, CDC42, CDC42BPA,
CDC42SE2, CDC50A, CDC50B, CDH1, CDH13, CDH2, CDHR3, CDIPT, CDK10, CDK11A, CDK12, CDK2AP1, CDK2AP2, CDK4, CDK5R1, CDK5RAP3, CDK7, CDKN1A, CDKN1B, CDKN1C, CDRT15, CDRT4, CDS2, CDV3, CEACAM19,
CEACAM6, CEBPB, CEBPD, CEBPZ, CEL, CELA2A, CELA2B, CELF1, CELF2, CELF3, CELF4, CENPB, CENPBD1P, CENPH, CENPK, CENPL, CENPS-CORT, CEP104, CEP128, CEP15, CEP19, CEP20, CEP57L1, CEP85L, CERKL,
CERS6, CES1, CES2, CETN2, CETN3, CFAP298, CFAP300, CFAP36, CFAP410, CFAP43, CFAP45, CFAP53, CFAP58, CFAP97D1, CFB, CFC1, CFD, CFDP1, CFH, CFI, CFTR, CGAS, CGGBP1, CHAC2, CHCHD3,
CHCHD7, CHCT1, CHD1L, CHD4, CHD8, CHD9, CHGA, CHGB, CHI3L1, CHID1, CHLSN, CHMP1A, CHMP2B, CHMP3, CHMP4A, CHMP4B, CHMP5, CHMP7, CHP1, CHPF, CHPF2, CHPT1, CHRDL1, CHRNB2, CHST15,
CHST2, CHST8, CHST9, CHUK, CHURC1-FNTB, CIAO2A, CIAO2B, CIAPIN1, CIC, CIDEB, CIMIP2A, CIMIP2C, CIRBP, CISD1, CITED2, CIZ1, CKAP4, CKAP5, CKB, CKS2, CLASRP, CLCN3, CLCN7, CLDN10, CLDN15,
CLDN5, CLDN7, CLEC18C, CLEC2B, CLEC4F, CLGN, CLIC1, CLIC4, CLINT1, CLIP1, CLIP3, CLK1, CLK2, CLK3, CLN5, CLNK, CLNS1A, CLPP, CLPS, CLPX, CLSTN1, CLTA, CLTC, CLTRN, CLU,
CLUH, CMAS, CMC2, CMC4, CMPK1, CMPK2, CMSS1, CMTM6, CMTM7, CMTR1, CNBP, CNDP2, CNGB3, CNIH1, CNIH4, CNN3, CNOT1, CNOT2, CNOT7, CNOT9, CNP, CNPPD1, CNPY2, CNPY3, CNPY4,
CNRIP1, CNST, CNTN1, CNTN4, CNTNAP1, CNTRL, COA4, COASY, COG1, COG5, COG6, COG8, COL11A2, COL15A1, COL16A1, COL18A1, COL1A1, COL1A2, COL24A1, COL27A1, COL28A1, COL3A1, COL4A1, COL4A2, COL5A3,
COL6A1, COL6A2, COL6A3, COLGALT1, COMMD2, COMMD3, COMMD4, COMMD7, COMMD8, COMP, COPA, COPB1, COPB2, COPE, COPG1, COPRS, COPS2, COPS3, COPS4, COPS5, COPS6, COPS7A, COPS8, COPS9, COPZ1,
COQ10B, COQ5, COQ9, CORO7-PAM16, COTL1, COX14, COX17, COX4I1, COX5A, COX5B, COX6A1, COX6B1, COX6C, COX7A1, COX7A2, COX7A2L, COX7B, COX7C, COX8A, COXFA4, COXFA4L3, CP, CPA1, CPA2, CPAP,
CPB1, CPD, CPE, CPN2, CPNE3, CPSF2, CPSF7, CPT1A, CPT1B, CPTP, CRACDL, CRAT, CRBN, CRCP, CREB3, CREB3L1, CREB3L2, CREB3L3, CREBL2, CREG1, CRELD2, CRIM1, CRIP1, CRIP2, CRISP3,
CRISPLD2, CRK, CRMP1, CROT, CRP, CRTAC1, CRTC3, CRY1, CRY2, CRYAB, CRYGD, CRYL1, CRYZ, CS, CSDE1, CSE1L, CSF1, CSF1R, CSGALNACT2, CSK, CSMD3, CSN2, CSNK1A1, CSNK1D, CSNK1E,
CSNK1G2, CSNK2A1, CSNK2B, CSPP1, CSRNP1, CSRP1, CSRP2, CST3, CSTB, CSTF2, CSTF3, CSTPP1, CTBP1, CTBP2, CTCF, CTDNEP1, CTDSP1, CTDSP2, CTNNA1, CTNNB1, CTNNBL1, CTNND1, CTNS, CTR9, CTRB2,
CTRC, CTRL, CTSA, CTSB, CTSC, CTSD, CTSF, CTSH, CTSL, CTTN, CUBN, CUEDC2, CUL1, CUL3, CUL5, CUTA, CUX1, CUZD1, CWC22, CXADR, CXCL1, CXCL12, CXCL14, CXCL6, CXCL8,
CXCR4, CYB561D1, CYB5A, CYB5B, CYB5R1, CYB5R3, CYB5R5, CYBA, CYBC1, CYC1, CYCS, CYFIP1, CYFIP2, CYGB, CYP27A1, CYP2A13, CYP2A7, CYP4F12, CYP4F2, CYP51A1, CYRIB, CYSLTR2, CYSTM1, CYTH2, CZIB,
DAB1, DAB2, DACH1, DAD1, DAG1, DALRD3, DAP, DAP3, DAPK1, DARS1, DAW1, DAZAP1, DAZAP2, DBNDD2, DBP, DCAF4L1, DCAF6, DCAF7, DCBLD1, DCDC2, DCLK3, DCN, DCP2, DCTN2, DCTN3,
DCTN5, DCTN6, DCXR, DDAH1, DDAH2, DDB1, DDB2, DDHD1, DDHD2, DDIT3, DDIT4, DDOST, DDR1, DDRGK1, DDX1, DDX17, DDX18, DDX19B, DDX21, DDX24, DDX39A, DDX3X, DDX3Y, DDX41, DDX42,
DDX46, DDX47, DDX49, DDX5, DDX50, DDX53, DDX54, DDX55, DDX59, DECR1, DECR2, DEFB1, DEGS1, DEK, DELE1, DENND2B, DENND4B, DENND4C, DENND5A, DENR, DEPP1, DERA, DERL1, DERL2, DEUP1,
DFFA, DGAT2L6, DGCR2, DGCR6, DGKD, DGKE, DGUOK, DHFR, DHRS1, DHRS3, DHRS4, DHRS7, DHRSX, DHX15, DHX16, DHX30, DHX32, DHX36, DHX40, DHX9, DIAPH1, DICER1, DIP2C, DIRC1, DKC1,
DKK3, DLD, DLK1, DMBT1, DMGDH, DMKN, DMRT2, DMRTB1, DMTN, DMWD, DNAAF5, DNAH17, DNAH3, DNAH6, DNAI3, DNAJA1, DNAJA3, DNAJB1, DNAJB12, DNAJB6, DNAJB9, DNAJC1, DNAJC10, DNAJC12, DNAJC2,
DNAJC24, DNAJC25, DNAJC4, DNAJC7, DNAJC8, DNASE1, DNM1, DNMBP, DNMT1, DNTTIP1, DNTTIP2, DOCK1, DOCK11, DOCK3, DOCK7, DOHH, DOK1, DOP1A, DPH1, DPM1, DPM2, DPM3, DPP10, DPP7, DPP8,
DPP9, DPY19L4, DPY30, DPYSL2, DR1, DRAM2, DRAP1, DRC1, DRC2, DRC4, DRG1, DRG2, DSCR4, DSEL, DSG2, DSP, DST, DSTN, DTD2, DTNBP1, DTX4, DUOX2, DUS2, DUSP1, DUSP14,
DUSP22, DUSP26, DUSP3, DUSP5, DUT, DVL1, DXO, DYDC1, DYDC2, DYNC1H1, DYNC1I2, DYNC1LI1, DYNC1LI2, DYNC2I2, DYNC2LI1, DYNLL1, DYNLRB1, DYNLT1, DYNLT2, DYNLT3, DYRK3, DYSF, E7EQL1, EAF1, EAPP,
EBAG9, EBPL, ECE1, ECH1, ECHS1, ECM2, ECPAS, ECSIT, EDEM1, EDEM3, EDF1, EDIL3, EDRF1, EEF1A2, EEF1B2, EEF1D, EEF2, EEIG1, EFCAB13, EFCAB14, EFEMP1, EFHD2, EFNA1, EFR3A, EFTUD2,
EGFL7, EGFL8, EGFLAM, EGR1, EGR4, EHD4, EI24, EIF1, EIF1AX, EIF1AY, EIF1B, EIF2AK1, EIF2AK3, EIF2AK4, EIF2B2, EIF2B5, EIF2S1, EIF2S2, EIF3A, EIF3B, EIF3CL, EIF3D, EIF3E, EIF3F, EIF3G,
EIF3H, EIF3I, EIF3K, EIF3L, EIF3M, EIF4A1, EIF4A2, EIF4A3, EIF4B, EIF4E, EIF4E2, EIF4EBP1, EIF4G1, EIF4G2, EIF4H, EIF5, EIF5A, EIF5B, EIF6, ELAPOR1, ELAVL1, ELAVL3, ELAVL4, ELF3, ELL2,
ELMO1, ELMOD2, ELOB, ELOC, ELOF1, ELOVL5, ELP3, EMC2, EMC3, EMC7, EMILIN2, EML2, EML4, EML6, ENAH, ENC1, ENDOD1, ENGASE, ENO1, ENO2, ENOPH1, ENOSF1, ENPP2, ENPP4, ENSA,
ENTPD3, ENTPD4, ENTR1, ENTREP3, ENY2, EOLA1, EOMES, EP300, EPAS1, EPB41L3, EPB41L4B, EPB41L5, EPCAM, EPHB3, EPHB4, EPHX1, EPM2AIP1, EPRS1, EPS15, EPS8, ERAP1, ERCC1, ERCC3, ERCC5, ERF,
ERG28, ERGIC1, ERGIC2, ERGIC3, ERH, ERI1, ERLEC1, ERO1A, ERO1B, ERP29, ERP44, ERV3-1, ESCO2, ESD, ESPN, ESR2, ESRRA, ESYT1, ESYT2, ETF1, ETFA, ETFB, ETHE1, ETS2, ETV3,
ETV7, EVA1A, EVL, EVPL, EWSR1, EXOC1, EXOC3, EXOC3L2, EXOC4, EXOSC3, EXOSC7, EXOSC9, EZH1, EZR, F11R, F13A1, F3, F8A1, F8A2, FAAP20, FABP4, FABP5, FADS1, FADS2, FAF2,
FAH, FAHD2B, FAIM, FAM107A, FAM107B, FAM111B, FAM114A1, FAM120A, FAM133A, FAM138C, FAM153B, FAM156A, FAM162B, FAM168A, FAM171A1, FAM174A, FAM174C, FAM184A, FAM193B, FAM20B, FAM222A, FAM222B, FAM229B, FAM32A, FAM3C,
FAM3D, FAM50A, FAM53B, FAM53C, FAM81B, FAM89B, FAM8A1, FANCL, FANK1, FARP1, FARSB, FASTK, FAT1, FAT4, FAU, FBH1, FBL, FBLN1, FBRS, FBXL12, FBXL14, FBXL3, FBXL5, FBXL7, FBXO16,
FBXO21, FBXO34, FBXO41, FBXO7, FBXO8, FBXO9, FBXW11, FBXW4, FBXW8, FBXW9, FCER1G, FCGBP, FCGRT, FDFT1, FDPS, FDX1, FEM1C, FERD3L, FEZ2, FGA, FGB, FGD1, FGF21, FGFR1, FGFR3,
FGG, FGL1, FHIT, FHL1, FIBP, FIP1L1, FKBP11, FKBP15, FKBP1A, FKBP1C, FKBP2, FKBP3, FKBP4, FKBP8, FKBP9, FLII, FLNA, FLNB, FLOT1, FLOT2, FLRT2, FLYWCH2, FMN1, FMOD, FMR1,
FN1, FNBP1, FNBP1L, FNBP4, FNDC3A, FNDC3B, FNTA, FOLR1, FOLR2, FOLR3, FOS, FOXA3, FOXH1, FOXJ1, FOXJ2, FOXJ3, FOXN3, FOXO1, FOXO3, FOXO4, FOXP1, FPGS, FRA10AC1, FRG1, FRMD5,
FSCB, FSCN1, FSD1L, FSTL1, FSTL5, FTH1, FTO, FTSJ1, FUBP1, FUBP3, FUCA1, FUCA2, FUNDC1, FURIN, FUS, FUT3, FUT7, FUT8, FUZ, FXR1, FXR2, FXYD2, FXYD3, FXYD6, FYB1,
FYCO1, FYN, FYRD1, G0S2, G3BP1, G3BP2, G6PC3, G6PD, GAB3, GAB4, GABARAP, GABARAPL2, GABARAPL3, GABBR1, GABPB2, GABRR2, GAD2, GADD45A, GADD45B, GADD45G, GADD45GIP1, GAK, GALNT11, GALNT2, GALNT3,
GALNTL5, GALNTL6, GANAB, GAPVD1, GAR1, GAREM2, GARS1, GAS2, GATAD2B, GATD3, GATM, GBE1, GBP4, GBP7, GC, GCA, GCC2, GCG, GCH1, GCLM, GCN1, GCNT3, GCOM1, GCSH, GDE1,
GDF11, GDI1, GDI2, GDPD1, GDPD2, GDPD5, GEM, GEMIN5, GET1, GET3, GET4, GFER, GFOD1, GFPT1, GGA1, GGACT, GGCT, GGPS1, GH2, GHITM, GIGYF2, GIMAP7, GINM1, GINS2, GIPC1,
GIT1, GJA1, GKAP1, GLB1, GLDN, GLG1, GLI3, GLMP, GLO1, GLOD4, GLP1R, GLRX, GLRX2, GLRX5, GLS2, GLT8D1, GLUD2, GLUL, GMFB, GMNN, GMPPB, GMPS, GNA11, GNA14, GNAI1,
GNAI2, GNAI3, GNAQ, GNAS, GNB1, GNE, GNG11, GNG12, GNG4, GNG5, GNG5B, GNL1, GNL2, GNL3, GNPAT, GNPDA1, GNPTG, GNS, GOLGA3, GOLGA4, GOLGA5, GOLGA7, GOLM1, GOLM2, GOLPH3,
GOLPH3L, GON7, GORASP2, GOSR1, GOT1, GOT2, GP2, GPAT4, GPBP1, GPBP1L1, GPC5, GPI, GPN1, GPN3, GPNMB, GPR107, GPR153, GPR27, GPRASP1, GPS1, GPX1, GPX3, GPX4, GRAMD1C, GRAMD2A,
GRAMD2B, GRAMD4, GRB10, GRB2, GRB7, GREM1, GRHPR, GRINA, GRIPAP1, GRK6, GRM4, GRN, GRPEL2, GRSF1, GRTP1, GSE1, GSK3A, GSN, GSPT1, GSS, GSTA1, GSTA4, GSTK1, GSTM3, GSTO1,
GSTP1, GSTZ1, GTF2A2, GTF2E2, GTF2F1, GTF2F2, GTF2H5, GTF2I, GTF3C1, GTF3C2, GTF3C4, GTPBP4, GTSF1L, GUCA2A, GUCY1A1, GUCY1B1, GUK1, GUSB, GYG1, GYPC, H1-0, H1-10, H1-8, H2AC21, H2AC25,
H2AX, H2AZ1, H2AZ2, H2BC12, H2BC21, H2BC26, H2BW2, H3-3A, H3-3B, H3-5, H3BLX2, H4C3, H4C9, H6PD, HACD2, HADH, HADHA, HADHB, HAGH, HAGHL, HAMP, HAT1, HAX1, HBS1L, HCFC1R1,
HCLS1, HDAC1, HDAC2, HDAC3, HDAC6, HDAC7, HDAC8, HDDC2, HDGFL1, HDGFL3, HDHD5, HDLBP, HDX, HEATR5A, HEBP1, HEBP2, HECA, HECTD1, HECTD3, HEG1, HELQ, HEMGN, HERC4, HERPUD1, HES1,
HEXA, HEXB, HEXIM1, HGS, HGSNAT, HIF1A, HIGD1A, HILPDA, HINT1, HIP1R, HIPK1, HIPK2, HIVEP2, HK1, HLA-DMA, HLA-DMB, HLA-DPB1, HLA-DQA1, HLA-DQA2, HLA-DQB1, HLA-DRA, HLA-E, HLA-F, HLCS, HLTF,
HMBOX1, HMG20A, HMGA1, HMGB2, HMGCL, HMGCS1, HMGN1, HMGN3, HMGN4, HMOX2, HMX1, HMX3, HNF1B, HNRNPA0, HNRNPA2B1, HNRNPA3, HNRNPAB, HNRNPC, HNRNPD, HNRNPDL, HNRNPF, HNRNPH1, HNRNPH2, HNRNPH3, HNRNPK,
HNRNPL, HNRNPM, HNRNPR, HNRNPU, HNRNPUL1, HNRNPUL2, HOMER2, HOPX, HORMAD1, HOXB3, HOXC11, HOXC13, HP, HP1BP3, HPCAL1, HPN, HPRT1, HPS6, HRAS, HRNR, HS3ST2, HS6ST2, HSBP1, HSD17B11, HSD17B12,
HSD17B4, HSF4, HSP90AA1, HSP90AB1, HSP90B1, HSPA12B, HSPA13, HSPA14, HSPA1A, HSPA1B, HSPA2, HSPA4, HSPA5, HSPA8, HSPA9, HSPB1, HSPB6, HSPBP1, HSPD1, HSPE1, HSPG2, HSPH1, HTATIP2, HTATSF1, HTR4,
HTR6, HTRA1, HTT, HUWE1, HYOU1, IAPP, IARS1, IARS2, IBTK, ICAM1, ICE1, ID1, ID2, ID4, IDH1, IDH2, IDH3B, IDNK, IDO1, IDS, IER2, IER3, IER3IP1, IER5, IFFO1,
IFI16, IFI30, IFI35, IFITM1, IFNAR2, IFNGR1, IFNGR2, IFNK, IFRD1, IFT57, IFT80, IFT81, IGBP1, IGF2, IGFBP2, IGFBP3, IGFBP4, IGFBP5, IGFBP6, IGFBP7, IGSF5, IGSF9, IK, IKZF1, IL10RB,
IL17RA, IL17RE, IL18BP, IL1R1, IL22RA1, IL22RA2, IL32, IL6, IL6ST, ILF3, ILK, ILKAP, IMMP2L, IMMT, IMP3, IMP4, IMPA1, IMPA2, INA, INAVA, INF2, INHBA, INO80B, INO80D, INPP1,
INPP5A, INPP5E, INPP5F, INS-IGF2, INSIG1, INSIG2, INSM1, INSM2, INSR, INTS10, INTS3, IP6K1, IPO13, IPO4, IPO5, IPO7, IPO9, IQCC, IQGAP1, IQGAP3, IQSEC1, IQSEC2, IRAK1, IRAK1BP1, IRF1,
IRF2BP1, IRF2BPL, IRF3, IRGQ, IRS2, IRX3, ISCU, ISG15, ISL1, ISL2, ISOC1, ISY1, ITFG1, ITGA5, ITGA9, ITGAE, ITGAL, ITGAV, ITGB1, ITIH2, ITIH5, ITM2A, ITM2B, ITM2C, ITPA,
ITPK1, ITPRID2, ITPRIP, IVNS1ABP, IWS1, JADE1, JAG2, JAK1, JCAD, JCHAIN, JMJD1C, JMJD6, JOSD1, JPT1, JPT2, JSRP1, JTB, JUN, JUNB, JUND, JUP, KANSL1L, KARS1, KAT2A, KAT6A,
KAT8, KATNIP, KCMF1, KCNA6, KCNAB2, KCNG4, KCNH3, KCNH6, KCNJ15, KCNJ16, KCNJ8, KCNK1, KCNK3, KCNK5, KCNN4, KCNQ1, KCNS1, KCNT2, KCTD1, KCTD12, KCTD7, KDELR2, KDM1B, KDM2A, KDM3A,
KDM4A, KDM4B, KDM5C, KDM5D, KDSR, KEAP1, KGD4, KHDC4, KHDRBS1, KHDRBS2, KHDRBS3, KHSRP, KIAA0232, KIAA0319L, KIAA0930, KIAA1143, KIAA1191, KIAA1586, KIAA1958, KIDINS220, KIF13A, KIF13B, KIF1B, KIF1C, KIF21A,
KIF23, KIF27, KIF3B, KIF5B, KIF5C, KIFAP3, KIFBP, KIFC3, KIRREL2, KLC1, KLF10, KLF14, KLF16, KLF2, KLF6, KLHDC2, KLHDC3, KLHL23, KLHL38, KLHL9, KLK1, KLK9, KMT2E, KMT5C, KPNA2,
KPNA6, KPNB1, KRAS, KRT10, KRT19, KRT7, KRTAP3-2, KRTAP4-2, KRTCAP2, KTN1, KYAT3, LACTB, LAMA1, LAMA2, LAMA5, LAMB1, LAMB4, LAMC1, LAMC2, LAMP1, LAMP2, LAMTOR1, LAMTOR3, LAMTOR5, LANCL1,
LAP3, LAPTM4A, LAPTM4B, LAPTM5, LARP1, LARP1B, LARP4, LARP7, LARS1, LAS1L, LASP1, LAT2, LBR, LBX2, LCLAT1, LCMT1, LCN2, LCN8, LDB2, LDHA, LDLRAP1, LDOC1, LEMD2, LEMD3, LENG1,
LENG8, LEPROT, LETMD1, LGALS1, LGALS3, LGALS3BP, LGALS4, LGALS9, LGMN, LGR4, LHFPL2, LHFPL6, LHX8, LIF, LILRA4, LIMA1, LIMCH1, LIME1, LIMS1, LIMS2, LIMS4, LIN28B, LIN54, LIN7C, LIPA,
LIPE, LIPI, LIPJ, LIPM, LITAF, LLGL2, LMAN1L, LMAN2, LMAN2L, LMBR1L, LMBRD1, LMCD1, LMNA, LMNTD1, LMO2, LMOD3, LMTK1, LMTK3, LOC101060037, LONP1, LONP2, LPGAT1, LPP, LRCH4, LRG1,
LRIG1, LRP1, LRP10, LRP11, LRPAP1, LRPPRC, LRR1, LRRC39, LRRC47, LRRC4C, LRRC58, LRRC59, LRRC61, LRRC7, LRRC8A, LRRC8D, LRRCC1, LRRFIP1, LRRIQ1, LRRIQ3, LRRK2, LRSAM1, LSAMP, LSG1, LSM1,
LSM12, LSM3, LSM4, LSM5, LSM6, LSM7, LSMEM2, LSP1, LSR, LTA4H, LTAP1, LTBR, LUC7L2, LUC7L3, LUM, LUZP1, LVRN, LXN, LYPLA1, LYRM1, LYSMD1, LYSMD4, LYZ, LZIC, LZTR1,
LZTS3, MAB21L4, MACF1, MACROD1, MACROH2A1, MACROH2A2, MAEA, MAFB, MAFF, MAGED1, MAGED2, MAGEF1, MAGEH1, MAGI3, MAGOH, MAGT1, MAN1A1, MAN1A2, MAN2A1, MAN2A2, MAN2B1, MAN2B2, MANF, MAOA, MAP10,
MAP1A, MAP1B, MAP1LC3B, MAP1LC3B2, MAP2K1, MAP2K2, MAP2K3, MAP2K5, MAP3K11, MAP3K12, MAP4, MAP7, MAP7D1, MAPK1IP1L, MAPK6, MAPK8IP1, MAPK8IP3, MAPKAPK2, MAPKAPK3, MAPKBP1, MAPRE1, MAPRE2, MAPRE3, MARCHF4, MARCHF6,
MARCHF8, MARCKS, MARF1, MARK3, MARK4, MARS1, MARVELD3, MAST2, MAT2A, MAT2B, MATR3, MAX, MBD1, MBD2, MBD3, MBD4, MBNL1, MBNL2, MBOAT7, MBTPS1, MCAM, MCC, MCCC1, MCCD1, MCFD2,
MCL1, MCM3, MCM7, MCTP1, MCTS1, MCUB, MCUR1, MDH1, MDH2, MDK, ME3, MEA1, MEAF6, MED10, MED13, MED15, MED16, MED23, MED28, MED29, MED7, MEF2D, MEGF9, MEIS1, MEIS2,
MEPCE, MEST, METAP1, METAP2, METTL14, METTL15, METTL21A, METTL26, METTL3, METTL5, METTL9, MEX3C, MFAP1, MFGE8, MFN2, MFRP, MFSD1, MFSD2A, MGAT1, MGAT4B, MGLL, MGP, MGST1, MGST2, MGST3,
MIA2, MIB1, MICOS13, MICU1, MICU2, MID1IP1, MIDN, MIEN1, MIF, MIIP, MIMS2, MIPOL1, MIS18BP1, MISO1, MISP, MITF, MKNK1, MKNK2, MKRN1, MKRN2, MLEC, MLF2, MLH1, MLX, MLXIP,
MLXIPL, MMADHC, MMD, MMGT1, MMP1, MMP14, MMP19, MMP2, MMP24, MMP25, MMP7, MMS19, MMUT, MND1, MNMIP1, MNT, MOAP1, MOB1A, MOB3B, MOB4, MOBP, MOCS2, MON1A, MON2, MORC2,
MORF4L1, MORF4L2, MOSPD3, MPC1, MPC2, MPHOSPH10, MPHOSPH6, MPP1, MPP3, MPPED1, MPST, MPV17, MPV17L2, MRAS, MRC2, MRFAP1, MRFAP1L1, MRM2, MROH2B, MRPL11, MRPL12, MRPL14, MRPL18, MRPL2, MRPL20

Gene set: Pancreatic_islet
